Gene list: PRPF6
Species: Homo sapiens
Database: Enrichr library BioPlex 2017
Set type: proteins that physically interact with the named protein or belong to its complex
Resource: http://bioplex.hms.harvard.edu/

Genes (16):
BSG, CD2BP2, DDX23, GCFC2, GPR156, KIAA1143, PRPF3, PRPF4, RBM42, SNRNP40, SNRPE, SNRPF, SNRPG, SNRPN, TSSC4, TXNL4A
